Organism: Xenopus tropicalis
Source: Gene Ontology annotations
Aspect: molecular function
Evidence codes: IBA biological aspect of ancestor; IEA electronic annotation; ISS sequence or structural similarity

Genes annotated directly (3):
- hmgxb4 (HMG box domain containing 4): enables, ISS
- incenp (inner centromere protein): enables, ISS
- kif11 (kinesin family member 11): enables, ISS

Genes annotated directly: enables, IEA (11):
ppp1r12c, cdc37, ccny, ppp1r12a, LOC100487727, LOC116412094, nr3c1, cnppd1, ccnyl1, ppp1r12b, map3k7

Genes annotated directly: enables, IEA; IBA (9):
dnaja3, spdyc, rb1cc1, fbxo7, cdc42, LOC116411673, spdya, trap1, dok7

Genes annotated directly: enables, IBA (68):
- sack1b (scaffolding CK1 anchoring protein B)
- rnd3 (Rho family GTPase 3)
- inka1 (inka box actin regulator 1)
- rgcc (regulator of cell cycle)
- prkab2
- sack1c (scaffolding CK1 anchoring protein C)
- rhoh (ras homolog family member H)
- lrrc1 (leucine rich repeat containing 1)
- actg1 (actin gamma 1)
- rhov (ras homolog family member V)
- rhoq (ras homolog family member Q)
- ptpn5 (protein tyrosine phosphatase non-receptor type 5)
- inka2 (inka box actin regulator 2)
- rhoa (ras homolog family member A)
- scrib (scribbled planar cell polarity protein)
- prkrip1 (PRKR interacting protein 1)
- sack1h (scaffolding CK1 anchoring protein H)
- sack1g (scaffolding CK1 anchoring protein G)
- ibtk
- rnd1 (Rho family GTPase 1)
- LOC100498128
- sack1d (scaffolding CK1 anchoring protein D)
- axin2 (axin 2)
- rhog2 (RHOG family member 2)
- cacul1 (CDK2-associated, cullin domain 1)
- bora
- prkab1
- LOC116406464
- lrba (LPS-responsive vesicle trafficking, beach and anchor containing)
- erbin (apurinic/apyrimidinic endodeoxyribonuclease 1)
- dlg4 (discs, large homolog 4)
- gprc5b (G protein-coupled receptor, class C, group 5, member B)
- pdcd10 (programmed cell death 10)
- LOC116408406 (rho-related BTB domain-containing protein 2-like)
- cdk5r1
- dlg1 (discs, large homolog 1)
- cav2 (caveolin 2)
- spred3 (sprouty related, EVH1 domain containing 3)
- ptprr (protein tyrosine phosphatase receptor type R)
- prkag1
- rac3 (Rac family small GTPase 3)
- nbea (neurobeachin)
- prkag3
- atg101 (autophagy related 101)
- itgb2 (integrin subunit beta 2)
- cks1b
- sack1e (scaffolding CK1 anchoring protein E)
- lrrc7 (leucine rich repeat containing 7)
- stap1 (signal transducing adaptor family member 1)
- rhou (ras homolog family member U)
- dlg2 (discs large homolog 2)
- rhof (ras homolog family member F (in filopodia))
- rhobtb1 (Rho related BTB domain containing 1)
- rhoa.2 (ras homolog gene family, member A, gene 2)
- rhoc (ras homolog family member C)
- rhobtb2 (Rho related BTB domain containing 2)
- nhsl1 (NHS like 1)
- cav1 (caveolin 1)
- rac2 (Rac family small GTPase 2)
- sack1f (scaffolding CK1 anchoring protein F)
- rhog (ras homolog family member G)
- cdk5r2
- ptpn2 (protein tyrosine phosphatase, non-receptor type 2)
- rhoj (ras homolog family member J)
- ptpn1 (protein tyrosine phosphatase non-receptor type 1)
- camk2n2
- prkag2
- itgb1 (integrin subunit beta 1)

Further genes annotated to more specific terms (60):
- acp4 (acid phosphatase 4)
- alkal1 (ALK and LTK ligand 1)
- alkal2 (ALK and LTK ligand 2)
- angpt1 (angiopoietin 1)
- angpt2 (angiopoietin 2)
- ankrd2 (ankyrin repeat domain 2 (stretch responsive muscle))
- appl1 (adaptor protein, phosphotyrosine interacting with PH domain and leucine zipper 1)
- artn (artemin)
- bank1 (B cell scaffold protein with ankyrin repeats 1)
- bcl10 (BCL10, immune signaling adaptor)
- cavin2 (caveolae associated protein 2)
- cblc (Cbl proto-oncogene C)
- cpne3 (copine III)
- crk (v-crk avian sarcoma virus CT10 oncogene homolog)
- crkl (v-crk avian sarcoma virus CT10 oncogene homolog-like)
- dusp22 (dual specificity phosphatase 22)
- dusp22a (dual specificity protein phosphatase 22-A)
- frs2 (fibroblast growth factor receptor substrate 2)
- frs3 (fibroblast growth factor receptor substrate 3)
- gab2 (GRB2 associated binding protein 2)
- gdnf (glial cell derived neurotrophic factor)
- irs1 (insulin receptor substrate 1)
- irs2 (insulin receptor substrate 2)
- irs4 (insulin receptor substrate 4)
- LOC100493724 (C-Jun-amino-terminal kinase-interacting protein 4)
- LOC100498409
- LOC549936 (fibroblast growth factor receptor substrate 2)
- mapk8ip1
- mapk8ip2
- mapk8ip3
- mst1 (macrophage stimulating 1)
- nck1 (NCK adaptor protein 1)
- nck2 (NCK adaptor protein 2)
- nell1 (neural EGFL like 1)
- nell2 (neural EGFL like 2)
- nrtn (neurturin)
- pick1 (protein interacting with PRKCA 1)
- ppm1d (protein phosphatase, Mg2+/Mn2+ dependent 1D)
- prkar1a
- prkar1b
- prkar2a
- prkar2b
- pspn (persephin)
- ptpn11 (protein tyrosine phosphatase, non-receptor type 11)
- ptpn11b (protein tyrosine phosphatase, non-receptor type 11, b)
- rack1
- sh2b1 (SH2B adaptor protein 1)
- sh2b2 (SH2B adaptor protein 2)
- sh2b3 (SH2B adaptor protein 3)
- shc1 (SHC adaptor protein 1)
- shc2 (SHC (Src homology 2 domain containing) transforming protein 2)
- shc3 (SHC adaptor protein 3)
- shc4 (SHC (Src homology 2 domain containing) family member 4)
- spag9 (sperm associated antigen 9)
- sqstm1 (sequestosome 1)
- tnip1 (TNFAIP3 interacting protein 1)
- tradd (TNFRSF1A-associated via death domain)
- trib1 (tribbles pseudokinase 1)
- trib2 (tribbles pseudokinase 2)
- ywhag (tyrosine 3-monooxygenase/tryptophan 5-monooxygenase activation protein gamma)

GO term: protein kinase binding
Binding to a protein kinase, any enzyme that catalyzes the transfer of a phosphate group, usually from ATP, to a protein substrate.
Identifier: GO:0019901
Parent terms: is a kinase binding
Child terms with annotated genes: protein kinase C binding (7); JUN kinase binding (5); mitogen-activated protein kinase kinase binding (2); protein kinase A catalytic subunit binding (4); protein kinase B binding (3); mitogen-activated protein kinase binding (2); protein tyrosine kinase binding (37)
